# ubiquitin protein ligase activity (GO:0061630)

Organism: Caenorhabditis elegans
Source: WormEnrichr library Coexpression Predicted GO Molecular Function 2018
Set type: genes predicted for the term from their co-expression with genes already linked to it

Genes (23):
- ani-1 (Anillin-like protein 1)
- cdk-1 (Cyclin-dependent kinase 1)
- cyk-4 (Rac GTPase-activating protein 1)
- drsh-1 (Ribonuclease 3)
- dscc-1 (Sister chromatid cohesion protein DCC1)
- ergo-1 (Piwi domain-containing protein;Piwi-like protein ergo-1)
- eri-1 (3'-5' exonuclease eri-1)
- fcd-2 (FANCD2)
- icp-1 (Inner centromere protein ARK-binding domain-containing protein)
- jmjd-2 (Lysine-specific demethylase 4)
- lag-1 (Suppressor of hairless protein homolog)
- lex-1 (Tat-binding homolog 7)
- mcm-10 (Protein MCM10 homolog)
- mes-4 (Histone-lysine N-methyltransferase mes-4)
- npp-10 (Nuclear pore complex protein Nup98)
- pcn-1 (Proliferating cell nuclear antigen)
- pig-1 (Maternal embryonic leucine zipper kinase)
- plk-1 (Serine/threonine-protein kinase plk-1)
- pole-1 (DNA polymerase epsilon catalytic subunit)
- scc-1 (Sister chromatid cohesion protein 1)
- sin-3 (Paired amphipathic helix protein sin-3)
- tim-1 (Protein timeless homolog)
- zen-4 (Kinesin-like protein)
